Organism: Rattus norvegicus
Source: TransmiR v3, literature

Activated microRNAs (1):
- rno-mir-195: vascular smooth muscle cells, Luciferase reporter assay; PMID 38190139

Transcription factor: Dbp (D-box binding PAR bZIP transcription factor)
